Set: gpx3
Organism: Homo sapiens
Source: Harmonizome dataset GeneRIF Biological Term Annotations
Set type: biological term
Association: gene-biological term associations from literature-supported statements describing functions of genes
Measurement: association by literature curation

Genes (20):
SOD2, PPARG, KLF4, SERPINH1, IL6, MET, INHBA, NR3C1, CHGA, GPX3, RUNX2, SST, NAMPT, TNF, GPX1, LIPF, DAB2, APOA1, CXCL8, PTGS2
